# L-ascorbic acid biosynthetic process

Organism: Sus scrofa
Source: Gene Ontology annotations
Aspect: biological process
Evidence codes: IBA biological aspect of ancestor; IEA electronic annotation; ISS sequence or structural similarity

The chemical reactions and pathways resulting in the formation of L-ascorbic acid; L-ascorbic acid ionizes to give L-ascorbate, (2R)-2-[(1S)-1,2-dihydroxyethyl]-4-hydroxy-5-oxo-2,5-dihydrofuran-3-olate, which is required as a cofactor in the oxidation of prolyl residues to hydroxyprolyl, and other reactions.

Genes annotated directly (3):
- RGN (regucalcin): involved in, IEA; ISS
- GULO (gulonolactone (L-) oxidase): involved in, ISS; IBA
- AKR1A1 (aldo-keto reductase family 1 member A1): involved in, ISS

Identifier: GO:0019853
Synonyms: ascorbate biosynthesis; ascorbate biosynthetic process; L-ascorbic acid anabolism; L-ascorbic acid biosynthesis; L-ascorbic acid formation; L-ascorbic acid synthesis
Parent terms: is a L-ascorbic acid metabolic process; is a water-soluble vitamin biosynthetic process; is a monosaccharide biosynthetic process; is a carboxylic acid biosynthetic process; is a lactone biosynthetic process
